Organism: Saccharomyces cerevisiae
Source: TFLink, small- and large-scale evidence

Targets (236):
PHO8, CAF130, RRP45, CIA1, SED5, NSA1, YAP5, SUP45, DAN1, HMS1, SWI1, URA1, PCL2, ELP4, BER1, YAT1, SSS1, RPL38, PRE1, RPS27A, PEX25, SAF1, UTP25, PRP28, TY1B-PL,
PCF11, DML1, VHR2, DBR1, SPT15, RPC34, GYP8, RPS21A, HMO1, FMP27, MRX12, TFA1, AAD4, ARG4, RPS1B, ABF2, MPD1, TWF1, DRS2, IPI3, CLC1, PST1, YPS3, UBC1, TFB2,
TIF34, AZR1, XYL2, DUR3, EMC5, THG1, PHB1, RPL34B, RIB4, VPH2, RPS20, TAF12, SEC28, YPK2, SRP21, UTP14, KRE29, OSW2, TIF11, MOT3, MID2, GUP2, LOH1, SAM4, TPM2,
RRP17, PAA1, SNT1, CAD1, GPI18, YPT31, UBC6, EDC1, HFI1, MSS1, STP3, ERG20, ARL3, CLN1, RPL35B, PML39, FRE7, RPS1A, YFH1, RHO3, ECM2, NDE1, ARE2, HOC1, CYK3,
ATC1, RPS10B, RPS26A, RPL15A, TEC1, UBI4, ARB1, SPO20, RPS6A, YGP1, TPO2, ATG34, SSU72, FUR1, BAT2, MEC3, AGP2, NOP8, KTI12, IZH2, AIM7, KRE6, LHP1, LSM1, PGS1,
RRI2, HTB1, SHE2, CHZ1, TOM1, RNH202, NRG1, CRP1, UFE1, NDE2, ARI1, THP1, MSW1, RPS10A, FCF1, DOP1, SKS1, URA4, GUF1, PHM8, STP4, RPN4, OAC1, TFC4, NDD1,
RPL34A, SCP1, CDC5, PHO12, SLM4, BUD19, ZIP1, CDA2, HST2, TIM21, MF(ALPHA)1, FRT2, ERP2, ARG8, TY1B-H, ALB1, ISM1, PHO5, GLC7, FYV5, IRC15, COQ10, MMS4, HRP1, LSM12,
FRE5, RPL37B, UGA2, SLI15, FRE8, ASF1, HRK1, SAS2, TOM5, MTD1, IDI1, NNF1, FUR4, SGO1, GAT4, ATG15, RPL13A, CDC25, FUI1, WHI2, RPL31B, ARO9, HAP1, GTO3, PHM6,
DBP6, TY1B-DR6, MRT4, FRE3, HIR2, ZRT1, BNA5, RPS6B, MMT2, PHO11, RPL31A, PRY3, OCA1, SIZ1, BRE1, LRP1, SUI2, GZF3, FTH1, ALG2, REH1, BOP2, TAD2, MSN2, SBP1,
PUN1, HSP30, GIM5, KRE2, DYS1, DSN1, APE3, MRP1, SRB5, SEC5, MCM4

Transcription factor: URC2 (Urc2p)
